Transcription factor: NFKB2 (nuclear factor kappa B subunit 2)
Species: Homo sapiens
Database: ChEA3 tissue library, all tissues
Content: genes co-expressed with the factor in samples of this tissue

Co-expressed genes (300):
TNIP1, RELB, TRAF1, EHD1, ZC3H12A, BCL3, NFKBIE, ICAM1, SBNO2, NFKB1, TNFAIP2, ADORA2A, CD40, MSC, PIM3, NINJ1, RNF19B, TNFRSF1B, GRAMD1A, TICAM1, TNFSF9, SLAMF7, TNF, GPR132, OGFR,
SLC2A6, SRC, AMPD3, SOCS1, CD274, PIK3R5, SLC15A3, DUSP5, IER3, GPR84, SPHK1, HELZ2, IRF5, MAPKAPK2, CH507-9B2.1, LILRB2, IL1RN, TNFRSF14, PFKFB3, SLAMF1, PLAUR, DHX58, ARID5A, MMP19, TRIP10,
TAP1, SOCS3, MYO9B, IRAK2, TRIM25, IL27, DUSP2, SOD2, CTSZ, TYMP, MAN2B1, LILRB1, CCRL2, LILRB4, PILRA, PTPN1, CCR5, SQOR, NIPAL4, RAPGEF1, RAB35, CEBPB, EPOP, SLC43A2, CHMP4B,
ELL, GRN, MYO1G, STAT5A, KDM6B, LITAF, UNC93B1, IL1B, IL10, GADD45B, KCNN4, PML, DOT1L, FBRS, SIGLEC1, PARP10, IRF7, OASL, CD80, ACOD1, HCK, PPP1R18, VASP, CYTH1, HLA-A,
IFIH1, CRTC2, CCL3L3, GRINA, PRKCD, IL10RA, TCIRG1, TOM1, TSPAN33, METRNL, ATF5, CD68, NEURL3, MAP2K3, LGALS9, STX11, STK40, TRAF3, ELF4, BATF, IL15RA, UBALD2, NOD2, EBI3, RUNX3,
OSCAR, GAK, ADPRH, PLEKHO1, GBP2, LAPTM5, SLC43A3, FMNL3, PLEKHM2, CXCL3, TNFAIP8, MGAT1, PTGS2, TFEB, RHOG, ABTB2, ARHGEF2, N4BP1, STAT6, PPIF, RFTN1, XAB2, VAV1, CSK, TYK2,
ABCD1, IFNGR2, TGFB1, TNIP3, MOB3C, AP5Z1, LYN, CLCF1, FCGRT, ZNFX1, FFAR3, CCL3, IL4R, RAB7B, PIK3AP1, PARP12, LACTB, OAS2, EHBP1L1, DRAM1, EMILIN2, BCL2A1, SERPINB2, ARAP1, CD4,
EFHD2, MX2, C1QA, GMIP, FMNL1, AQP9, FOLR2, USP12, AP5B1, ISG20, RHBDF2, DTX2, MMP9, ADAM8, LCP2, CD48, LILRB5, RASSF5, ZMIZ2, PLEKHO2, ADGRE2, EML3, PPAN-P2RY11, REXO1, IL21R,
CD83, ZNF710, ANAPC2, XXBAC-BPG246D15.9, SIRPA, KMO, CXCL8, INSIG1, TLR2, RASL11A, MX1, SLC25A28, CYBA, IFI35, ITGAX, ARHGAP31, CMTR1, SIGLEC9, TNFAIP3, RNASE1, SEPTIN9, STAB1, CCR7, B4GALT5, SPI1,
ACSL1, SPSB1, C1QC, IER5, TMEM259, HAPLN3, SH3BP1, NCF1C, NCF1, FTH1, FTL, IL4I1, CASP5, SGPP2, CMPK2, MAFG, TPRA1, ISG15, FLVCR2, IFI30, IRF1, LGMN, IFIT3, LILRB3, HLA-B,
FURIN, LAMP1, USF2, PLK3, RIPK1, EHD4, CSRNP1, TYROBP, HLA-DRB1, UPF1, PIK3R6, CYP27B1, ISY1-RAB43, LIMK2, PSAP, CDKN1A, NCF2, THEMIS2, PPARD, FOSL2, FERMT3, ABCC1, PHRF1, BAX, DPP7,
CTSB, MAFK, NLRC5, ZNF316, COXFA4L3, PTPN6, OAS1, C5AR1, CHST7, PTK2B, PI4K2B, ARHGAP4, LCP1, LAP3, UBE2Z, DCAF15, SLC9A8, CORO7, FNBP1, CTSH, GAA, CLASRP, RPS6KA1, SDF4, IRF9
